Congenital reticular ichthyosiform erythroderma
Homo sapiens, Orphanet rare diseases and associated genes

Identifier: ORPHA:281190
Parent terms: is a Keratinopathic ichthyosis

Associated genes (2):
- KRT1 (keratin 1): disease-causing germline mutation(s), PMID:25774499
- KRT10 (keratin 10): disease-causing germline mutation(s), PMID:20798280
